Naive CD8+ T cells, Immune_plus
Homo sapiens, ScType database

Tissue: Immune_plus

Expressed markers (30):
CD52, GNLY, THY1, SELL, IL7R, CD2, PTPRC, CTLA4, GZMB, CD8B, CD3D, CCR7, SHISA5, CCR6, LCK, TRAC, CD3G, LTB, CD27, FOXP3, TNFRSF8, DAPL1, ITGAM, CD8A, CD247,
CD45RA, TRBC2, CD3E, CD6, IL2RA

Markers expected to be absent (5):
CD25, CD44, CD69, FAS, HLA-DRA
